GO term: phosphatidylserine floppase activity
Species: Caenorhabditis elegans
Database: Gene Ontology annotations
Description: Catalysis of the movement of phosphatidylserine from the cytosolic to the exoplasmic leaflet of a membrane, using energy from the hydrolysis of ATP.
Identifier: GO:0090556
Synonyms: phosphatidylserine floppase activity (cytosolic to exoplasmic leaflet)
Parent terms: is a floppase activity
Aspect: molecular function
Evidence codes: IEA electronic annotation

Genes annotated directly (1):
- tat-1 (Phospholipid-transporting ATPase tat-1): enables, IEA
